microRNA set: TMC5
Species: Homo sapiens
Database: miEAA, NPInter mature

microRNAs (6):
hsa-miR-1202, hsa-miR-181a-3p, hsa-miR-3117-3p, hsa-miR-4282, hsa-miR-513a-3p, hsa-miR-92a-2-5p
